CMP-N-acetylneuraminate biosynthetic process
Drosophila melanogaster, Gene Ontology annotations

The chemical reactions and pathways resulting in the formation of CMP-N-acetylneuraminate, a substance composed of 5-(acetylamino)-3,5-dideoxy-D-glycero-D-galacto-non-3-ulosonic acid in glycosidic linkage with cytidine monophosphate.

Identifier: GO:0006055
Synonyms: CMP-N-acetylneuraminate anabolism; CMP-N-acetylneuraminate biosynthesis; CMP-N-acetylneuraminate formation; CMP-N-acetylneuraminate synthesis
Parent terms: is a nucleotide-sugar biosynthetic process; is a CMP-N-acetylneuraminate metabolic process
Aspect: biological process
Evidence codes: IMP mutant phenotype; ISS sequence or structural similarity

Genes annotated directly (3):
- CG15771 (uncharacterized protein): involved in, ISS
- NANS (N-acetylneuraminic acid synthase): involved in, ISS
- Csas (CMP-sialic acid synthase): involved in, IMP PMID:16537535; IMP PMID:36946697
